Organism: Homo sapiens
Source: Enrichr library DepMap WG CRISPR Screens Broad CellLines 2019
Set type: genes whose CRISPR knockout reduces the fitness of a cancer cell line
Resource: https://depmap.org/

Genes (394):
AAAS, ABCB10, ACD, ACTR5, ADSS2, AIFM2, ALG12, ANAPC7, ANKRD11, ANKRD17, ANKRD24, AP3B1, AP4S1, AREL1, ARHGAP11B, ARHGDIA, ARHGEF11, ARHGEF5, ARID2, ARID3A, ARMC5, ARMC6, ARPP19, ASF1B, ASNS,
ASPM, ATIC, ATP1B3, ATP2B1, ATP5MC1, ATP5PB, ATP6V0E1, B3GNT4, BAMBI, BCCIP, BCL9L, BIRC6, BLOC1S3, BLTP2, BMPR1A, BOLA2, BRAP, BRD2, BRD8, BTF3, C16orf86, C1orf74, C2orf78, C3orf38, C8orf33,
C8orf76, CA5A, CAB39, CAD, CALCOCO1, CAMKK2, CAND1, CAPS, CCDC142, CCDC62, CCDC74B, CD164, CD27, CDC42SE1, CDCA3, CDK13, CDK4, CEBPA, CENPF, CEP55, CEP68, CERCAM, CHTF18, CHTOP, CIT,
CLK2, COA8, COCH, COG6, COG7, COIL, COMMD5, COP1, COQ5, COX6A1, COX6A2, COXFA4, CPAMD8, CRAMP1, CS, CSDE1, CTNNB1, CUL4A, CYB5R4, CYFIP1, CYP2W1, CYP4F11, DACT3, DDA1, DDX39B,
DET1, DHX29, DLGAP5, DMKN, DNAJB12, DNAJB6, DNMT1, DPF2, DPH1, DPH2, DPPA3, DSCC1, EAPP, ECT2L, EFR3A, EHMT1, EIF4EBP1, ENSA, EPC1, EPC2, ERBB2, FAAP20, FAM117B, FAM219A, FBXO21,
FBXW12, FCGR1BP, FERMT1, FIS1, FKBP4, FLII, FLT3LG, FOXA1, FPGS, FSAF1, GATAD2A, GFPT1, GJD4, GNPNAT1, GOLGA6B, GOLGA6L10, GOLGA6L6, GPX2, GRK2, H2AC17, H2BC15, H2BC21, H2BC3, H3-5, HDAC4,
HEATR3, HES1, HES6, HNF1A, HNRNPA1L2, HRK, HS6ST1, HYCC2, IL31, ILK, INO80B, INTS12, IRS2, JHY, JTB, JUNB, KAT2A, KATNA1, KBTBD6, KIAA1143, KIF20A, KIF20B, KLF5, KMT2B, KNG1,
KNTC1, KRAS, KRTAP10-1, LCMT1, LCN10, LCN6, LENG1, LIG1, LIMS1, LINC02875, LSM10, LSM14A, LTB4R2, LTBP3, LYZL4, MAEA, MAP1LC3B, MAP3K2, MAPRE1, MARCHF9, MATR3, MBD2, MBTD1, MDM2, MDM4,
MDP1, MEAF6, MED15, MED23, MED24, MEX3A, MGA, MGAT1, MIDN, MINDY2, MKI67, MMP17, MOK, MRGPRE, MT2A, MTRNR2L1, MTRNR2L6, MXRA7, MYG1, NAA40, NAGLU, NBPF15, NCLN, NDUFA13, NDUFB7,
NFYA, NISCH, NKX2-5, NME2, NPIPB5, NPM3, NSMCE4A, NT5C3B, NUFIP1, OGDH, OR10C1, OR2A1, OR2T3, OR3A3, OST4, OTX1, P2RX4, PAICS, PAQR3, PARN, PCNX3, PDCD6IP, PDZK1IP1, PFAS, PFDN4,
PGBD2, PGM3, PI4KB, PIAS1, PIGH, PIK3CA, PIP5K1A, PITPNM2, PLD4, PLEKHN1, PMM2, PNRC2, POLE3, POLQ, POTEI, PPP4R3A, PPP6R3, PRAMEF17, PRLHR, PRRC2C, PSG8, PSMD9, PTMA, PTTG1, RAB10,
RAB11A, RAB35, RABAC1, RAC3, RAF1, RANBP10, RANBP3, RBM15, RBM27, RBX1, RHOF, RHPN1, RIF1, RILPL2, RMND5A, RNF115, RNF123, RNF181, RPL26L1, RPL35A, RPRD2, RSAD1, SACK1D, SAP130, SEMA3F,
SETD5, SGPP1, SH3YL1, SIVA1, SKAP1, SLC2A1, SLC35G6, SLC39A10, SLC3A2, SLC4A5, SLC68A1, SLC7A1, SMAD6, SMARCA5, SNRPA, SP2, SPINT1, SPRR2G, ST20, STAG1, STAMBP, STT3A, STT3B, STX4, SUDS3,
SUGP2, TADA1, TADA2B, TAF3, TAF5L, TAF6L, TAOK3, TBC1D29P, TBL1XR1, TCF7L2, TEPSIN, TFAP4, TIPRL, TM2D2, TM9SF2, TMEM240, TMEM97, TOX4, TPM4, TRAF7, TRIM37, TRIM49C, TRIP13, TRMT1L, TSC2,
TSC22D2, TSPAN31, TTC7A, TTF1, TUBA4A, TUBB4B, TUBD1, TUSC2, TVP23C, TYMS, UBE2G1, UBE2O, UBE2Z, UMPS, UNC119B, UPF3A, USP1, USP17L5, VPS26A, VPS36, VPS54, VPS72, WBP1L, WDR48, WDR54,
WDR83OS, WHAMM, WSB2, XYLT2, YAF2, YAP1, YTHDF2, ZACN, ZBTB39, ZBTB7A, ZCCHC4, ZFP41, ZFTRAF1, ZNF133, ZNF155, ZNF335, ZNF430, ZNF696, ZPBP2

Gene set: GSU
